# TG(18:1(11Z)/20:1(11Z)/18:1(9Z))

Organism: Homo sapiens
Source: Harmonizome dataset HMDB Metabolites of Enzymes
Set type: metabolite
Association: protein-metabolite associations by manual literature curation
Measurement: association by literature curation

Genes (34):
- MOGAT2 (monoacylglycerol O-acyltransferase 2)
- PNLIPRP2 (pancreatic lipase related protein 2 (gene/pseudogene))
- APOA1 (apolipoprotein A1)
- LIPC (lipase C, hepatic type)
- LIPF (lipase F, gastric type)
- CD36 (CD36 molecule (CD36 blood group))
- APOB (apolipoprotein B)
- PNLIP (pancreatic lipase)
- PNPLA3 (patatin like domain 3, 1-acylglycerol-3-phosphate O-acyltransferase)
- LIPG (lipase G, endothelial type)
- LPL (lipoprotein lipase)
- MTTP (microsomal triglyceride transfer protein)
- LIPE (lipase E, hormone sensitive type)
- MOGAT1 (monoacylglycerol O-acyltransferase 1)
- PNPLA4 (patatin like domain 4, phospholipase and triacylglycerol lipase)
- CETP (cholesteryl ester transfer protein)
- P4HB (prolyl 4-hydroxylase subunit beta)
- PLB1 (phospholipase B1)
- APOA4 (apolipoprotein A4)
- DGAT1 (diacylglycerol O-acyltransferase 1)
- APOC3 (apolipoprotein C3)
- DGAT2 (diacylglycerol O-acyltransferase 2)
- CEL (carboxyl ester lipase)
- CPT1A (carnitine palmitoyltransferase 1A)
- LIPA (lipase A, lysosomal acid type)
- APOA5 (apolipoprotein A5)
- CES1 (carboxylesterase 1)
- MOGAT3 (monoacylglycerol O-acyltransferase 3)
- MGLL (monoglyceride lipase)
- PNLIPRP1 (pancreatic lipase related protein 1)
- CPT1B (carnitine palmitoyltransferase 1B)
- CPT2 (carnitine palmitoyltransferase 2)
- SLC27A1 (solute carrier family 27 member 1)
- APOE (apolipoprotein E)

Link: http://www.hmdb.ca/metabolites/HMDB49304
